# heart process

Organism: Homo sapiens
Source: Gene Ontology annotations
Aspect: biological process
Evidence codes: IEA electronic annotation; IGI genetic interaction; IMP mutant phenotype; ISS sequence or structural similarity

A circulatory system process carried out by the heart. The heart is a hollow, muscular organ, which, by contracting rhythmically, keeps up the circulation of the blood. The heart is a hollow, muscular organ, which, by contracting rhythmically, keeps up the circulation of the blood.

Genes annotated directly (4):
- ZNHIT1 (zinc finger HIT-type containing 1): involved in, ISS; IEA
- NOX4 (NADPH oxidase 4): involved in, IGI with FYN PMID:27525436; IEA
- PPCS (phosphopantothenoylcysteine synthetase): involved in, IMP PMID:29754768
- FYN (FYN proto-oncogene, Src family tyrosine kinase): involved in, IGI with NOX4 PMID:27525436; IEA

Genes annotated directly: involved in, IEA (5):
CDC42 EDN1 EDNRA WWTR1 YAP1

Further genes annotated to more specific terms (84):
TNNI2, SGCG, RAMP3, SCN7A, KCNE3, KCND3, SCN2B, CAV3, TTN, TNNI1, TRDN, ACTC1, KCNE1, DLG1, RYR2, SCN4A, MYL2, SGCD, KCNE2, KCNE4, CAMK2D, SCN4B, MYH6, PIK3CA, TNNT2,
CACNB2, SNTA1, ANK2, ATP1A2, SCN5A, GPD1L, SGCZ, KCNJ8, NEDD4L, SCN9A, KCNE5, SCN2A, MYL4, DNM1L, KCNJ5, CASQ2, KCNN2, KCNJ2, TNNC1, GSN, GJA1, MYL7, KCNA5, SCN3B, GPX1,
MYL3, FGF12, MYH7, SCN1A, CSRP3, SLC9A1, ATP1A1, CACNA1C, GATA6, TNNI3, SCN8A, CACNA2D1, KCNQ1, SCN3A, SCN1B, MYLK2, CACNA1G, ACE, SCN11A, GRK2, PKP2, CACNA1D, KCNJ3, ATP1B1, TPM1,
TCAP, GJC1, SLC8A1, MYBPC3, SOD1, RANGRF, SCN10A, DMD, KCNH2

Identifier: GO:0003015
Parent terms: is a circulatory system process
Child terms with annotated genes: heart contraction (83); G protein-coupled receptor signaling pathway involved in heart process (1)
